# GO0007596 blood coagulation

Organism: Mus musculus
Source: miEAA, miRWalk GO mature

microRNAs (14):
mmu-let-7b-5p, mmu-miR-124-3p, mmu-miR-149-5p, mmu-miR-15a-5p, mmu-miR-17-5p, mmu-miR-19b-3p, mmu-miR-1a-3p, mmu-miR-223-3p, mmu-miR-301b-3p, mmu-miR-324-3p, mmu-miR-340-5p, mmu-miR-362-5p, mmu-miR-425-5p, mmu-miR-451a
